Organism: Homo sapiens
Source: Alliance of Genome Resources disease annotations
Evidence codes: IAGP association of genotype and phenotype

Associated genes (1):
- CEP290 (centrosomal protein 290): implicated, IAGP

Disease: Senior-Loken syndrome 6
A Senior-Loken syndrome characterized by the association of nephronophthisis resulting in end-stage renal disease in the second decade of life with retinal degeneration that has material basis in homozygous mutation in the NPHP6 gene on chromosome 12q21.
Identifier: DOID:0061280
Synonyms: SLSN6
Parent terms: is a Senior-Loken syndrome
